Chronic Infection With Hiv
Homo sapiens, Harmonizome dataset DisGeNET Gene-Disease Associations

Link: https://www.disgenet.org/browser/0/1/0/C0853112
Set type: disease
Association: gene-disease associations curated from genetic association studies
Measurement: genetic association by data aggregation from genome-wide association and other genetic association studies

Genes (41):
- ACOT1 (acyl-CoA thioesterase 1)
- AGRP (agouti related neuropeptide)
- ARTN (artemin)
- CCR5 (C-C motif chemokine receptor 5)
- CD28 (CD28 molecule)
- CD40LG (CD40 ligand)
- CD9 (CD9 molecule)
- CDKN2A (cyclin dependent kinase inhibitor 2A)
- CHP1 (calcineurin like EF-hand protein 1)
- CSF2 (colony stimulating factor 2)
- CXCL10 (C-X-C motif chemokine ligand 10)
- CXCL13 (C-X-C motif chemokine ligand 13)
- CXCR4 (C-X-C motif chemokine receptor 4)
- FAS (Fas cell surface death receptor)
- FASLG (Fas ligand)
- FCGR1A (Fc gamma receptor Ia)
- FCGR3A (Fc gamma receptor IIIa)
- FOXO3 (forkhead box O3)
- HLA-C (major histocompatibility complex, class I, C)
- HP (haptoglobin)
- IFNA1 (interferon alpha 1)
- IFNA13 (interferon alpha 13)
- IFNA16 (interferon alpha 16)
- IFNA17 (interferon alpha 17)
- IFNA2 (interferon alpha 2)
- IFNG (interferon gamma)
- IL18 (interleukin 18)
- IL7R (interleukin 7 receptor)
- ITIH4 (inter-alpha-trypsin inhibitor heavy chain 4)
- LAG3 (lymphocyte activating 3)
- LY6E (lymphocyte antigen 6 family member E)
- NLRP3 (NLR family pyrin domain containing 3)
- NRSN1 (neurensin 1)
- PDCD1 (programmed cell death 1)
- RTEL1 (regulator of telomere elongation helicase 1)
- SERPINE1 (serpin family E member 1)
- SLAMF7 (SLAM family member 7)
- TMED2 (transmembrane p24 trafficking protein 2)
- TNF (tumor necrosis factor)
- TNFSF10 (TNF superfamily member 10)
- TPPP (tubulin polymerization promoting protein)
